# PD120669

Organism: Homo sapiens
Source: Probes & Drugs

Targets (6):
- ALDH1A1 (aldehyde dehydrogenase 1 family member A1): biochemical pActivity 4.9
- HTT (huntingtin): biochemical pActivity 4.95
- KMT2A (lysine methyltransferase 2A): biochemical pActivity 4.7
- MAPT (microtubule associated protein tau): biochemical pActivity 4.45
- MEN1 (menin 1): biochemical pActivity 4.7
- RORC (RAR related orphan receptor C): biochemical pActivity 4.92
